Organism: Homo sapiens
Source: Enrichr library DisGeNET
Set type: genes associated with a disease
Resource: https://www.disgenet.org

Genes (23):
KCNK3, FSD1, HSP90B1, MALAT1, CACNA1C, GJA1, KCNA3, CACNB2, HTR4, GJA5, TNNI1, CALM1, NOS3, NPPA, KCNJ5, HCN4, SLC8A1, RYR2, FSD1L, CALM3, CALM2, SLN, MIR21

Gene set: Chronic atrial fibrillation
